Organism: Homo sapiens
Source: miEAA, miRWalk GO mature

microRNAs (19):
hsa-let-7b-5p, hsa-miR-1-3p, hsa-miR-103a-3p, hsa-miR-106b-3p, hsa-miR-107, hsa-miR-124-3p, hsa-miR-138-5p, hsa-miR-16-5p, hsa-miR-18a-5p, hsa-miR-199b-5p, hsa-miR-19b-1-5p, hsa-miR-20a-5p, hsa-miR-20b-5p, hsa-miR-26b-5p, hsa-miR-335-5p, hsa-miR-33a-5p, hsa-miR-375-3p, hsa-miR-424-5p, hsa-miR-519c-3p

microRNA set: GO0009434 microtubule based flagellum
